GO term: protein adenylylation
Species: Bos taurus
Database: Gene Ontology annotations
Description: The addition of an adenylyl group (adenosine 5'-monophosphate; AMP) to a protein amino acid.
Identifier: GO:0018117
Synonyms: protein adenylation; protein amino acid adenylylation; protein AMPylation
Parent terms: is a protein nucleotidylation
Aspect: biological process
Evidence codes: IBA biological aspect of ancestor

Genes annotated directly (1):
- FICD (FIC domain protein adenylyltransferase): involved in, IBA
